Organism: Homo sapiens
Source: Harmonizome dataset GeneSigDB Published Gene Signatures
Set type: PubMedID
Association: gene-PubMedID associations by PubMedID of publication reporting gene signature
Measurement: association by data aggregation

Genes (492):
ABTB1, ACOT9, ACP5, ACTA2, ACTN1, ACTR2, ADGRA2, ADSS2, AGFG1, AHNAK, AHSG, AJUBA, AMOTL2, ANG, ANKRD1, ANKRD35, ANXA11, ANXA5, ANXA7, AP1G2, APOBEC2, ARFGAP3, ARHGAP22, ARHGAP23, ARHGEF5,
ARID3A, ARID3B, ARID5B, ARIH2, ATF7IP2, ATIC, ATL1, AUNIP, AVPI1, B3GNT7, BCAT2, BIRC3, BYSL, C21orf91, C6orf141, C7orf25, CALD1, CAST, CASTOR1, CATSPERG, CBX7, CCDC68, CCDC86, CCN1, CCN2,
CCND3, CD247, CD320, CDC6, CDK7, CDKL2, CDKN2A, CDT1, CDYL, CECR2, CEP295NL, CGNL1, CHORDC1, CHST12, CHTF18, CLMP, CLP1, CNN2, CRIP1, CSRP2, CTSL, CXCL16, CYB561, DAPP1, DCUN1D3,
DDC, DDI2, DDX39A, DDX51, DEDD2, DEGS1, DENND2B, DENND2C, DENR, DEPDC5, DERA, DICER1, DIS3, DLC1, DNAJC18, DNAJC21, DNAJC22, DNMT3B, DNMT3L, DNTTIP2, DOCK5, DOK2, DPP4, DPPA2, DPPA5,
DSE, DTWD2, DUSP12, DUSP9, DUT, E2F4, EAF1, ECHDC2, EDN1, EGFL7, EHBP1L1, EIF1AX, EIF2B3, EIF2D, EIF4EBP2, EIF6, ELF3, ELL3, ENOPH1, EPB41L4B, EPCAM, EPHA2, EPOP, ERRFI1, ESYT1,
ETL4, EVA1B, EXOSC3, EYA3, F11R, FABP3, FAM169A, FAM174C, FAM187B, FAM32A, FAM89A, FASTKD2, FAU, FBXO15, FBXO22, FBXO31, FEM1B, FES, FGD4, FHIP1A, FHL2, FIGLA, FILIP1L, FKBP11, FLNB,
FLRT2, FNTA, FOLR1, FOLR2, FRRS1, FST, FTSJ3, G3BP1, GABPA, GADD45A, GADD45B, GASK1B, GATA3, GCLM, GCNT2, GGA2, GJB5, GLS2, GMFG, GNPNAT1, GPAT2, GPATCH3, GPC4, GPN3, GPRC5A,
GPRC5C, GRAMD1B, GRB7, GREM2, GRTP1, GRWD1, GSN, GSTA1, GSTA4, GSTM2, GSTO1, GTF2H1, GTF3C4, GTPBP4, GZMH, GZMM, H3C1, HBEGF, HELLS, HIC2, HMCES, HMOX1, HPDL, HS6ST1, HSPA1B,
HSPB1, HSPH1, HTATIP2, ICAM1, ICOSLG, IFI30, IFRD2, IGF2BP1, IKBKE, IL33, IMPACT, ING5, INO80C, INTU, IRAK2, ISYNA1, JADE1, JADE3, KBTBD8, KCNK5, KICS2, KLF4, KLF5, KLF8, KLHDC4,
KNOP1, KRT19, KRTCAP3, LAD1, LAMC2, LARGE2, LARP4, LATS2, LDAF1, LGALS3, LGR4, LIN28A, LLGL2, LMNA, LMOD1, LPIN3, LPP, LRPPRC, LRRC2, LSG1, LTV1, LY6G6E, LYAR, MAGEB16, MANBA,
MAP1LC3B, MAP2K3, MAP3K6, MAP4K1, MAPK1IP1L, MDM2, MDN1, METTL16, MGST2, MIF4GD, MKRN1, MLLT6, MMP23B, MPHOSPH10, MPP1, MRPS18B, MRTO4, MSC, MSH2, MTHFD1, MTMR14, MTMR7, MUL1, MVP, MYBBP1A,
MYBL2, MYCN, MYL12B, NAA25, NABP1, NADK, NAF1, NAPRT, NAT10, NCOA3, NECTIN2, NEK2, NF2, NHP2, NIBAN2, NID1, NID2, NIP7, NOC3L, NOC4L, NOL6, NOL8, NOLC1, NOP2, NPM3,
NPPB, NRK, NT5DC1, NUAK1, NUBP2, NUCLEOLIN, NUP160, NUP50, ODC1, ORC1, OSTF1, OTUD4, OVGP1, OVOL2, PARD6B, PATE4, PDLIM1, PHLDA2, PIGP, PIK3CB, PIM3, PIR, PITPNC1, PKP2, PLEC,
PLET1, PLP2, PMEPA1, PNO1, PNPLA6, POLR1B, POLR3G, POU5F1, PPA1, PPAN, PPAT, PPCS, PPIP5K2, PPRC1, PRAMEF12, PRKCD, PRKCZ, PROCR, PRRC1, PRSS16, PSPC1, PTCD3, PTGIS, PWP2, RAB11FIP1,
RAB27A, RAB4A, RAD51, RAI14, RBM15, RBM19, RBM34, RBM47, RBMS1, RCC1, RCL1, RESF1, REV1, RINL, RIOK2, RIOK3, RIPOR2, RLIM, RMP64, RNF128, RNF19B, RNF6, RPL23A, RPL34, RPL38,
RPL39L, RPS6KA1, RPS8, RRAS2, RRP12, RRP15, RSPH4A, RUNX1, RUVBL1, RYBP, S100A6, SALL4, SAMHD1, SAXO1, SEH1L, SENP2, SERPING1, SETD6, SETD7, SGK1, SH3TC1, SHROOM3, SLC12A8, SLC16A6, SLC20A1,
SLC25A13, SLC26A10P, SLC38A5, SLC39A14, SLC39A4, SLC66A1, SLC6A15, SLC7A7, SMAD7, SMAGP, SMIM3, SNAI1, SNX7, SOCS3, SRM, ST14, ST3GAL1, ST6GALNAC2, TAF4B, TAF5L, TAF7, TAF7L, TARBP2, TBL1X, TBX15,
TBX3, TCF7L1, TEP1, TES, TEX10, TEX11, TEX15, TFPI, THBS1, THOP1, TIAM1, TIGAR, TIMP1, TIMP2, TJP2, TLCD2, TLE3, TMA16, TMC6, TMEM192, TMEM39A, TNIP1, TOR4A, TRIM13, TRIM25,
TRIM6, TRIM71, TRIML2, TRIP13, TRMT10A, TRMT11, TRPC6, TSEN54, TSR1, TTC27, TUBA1C, TUBA4A, TULP2, UBALD2, UBXN2A, UCK2, UMPS, UPP1, URB1, UROD, USP15, UTP15, UTP20, UTP4, VCAM1,
VILL, WAPL, WDR12, WDR3, WEE1, WWC2, YDJC, ZBED5, ZC3H12A, ZC3HAV1, ZDHHC12, ZNF296, ZNF473, ZNF622, ZNF655, ZNHIT3, ZPR1

Gene set: 17683608-TableS5
Study: PMID:17683608
Link: http://genesigdb.org/genesigdb/signaturedetail.jsp?signatureId=17683608-TableS5
